Organism: Homo sapiens
Source: miEAA, GO Annotations indirect mature

microRNAs (133):
- hsa-miR-106a-5p
- hsa-miR-106b-5p
- hsa-miR-122-5p
- hsa-miR-1224-5p
- hsa-miR-124-5p
- hsa-miR-1250-3p
- hsa-miR-1253
- hsa-miR-1260a
- hsa-miR-1260b
- hsa-miR-128-3p
- hsa-miR-1304-5p
- hsa-miR-130b-5p
- hsa-miR-136-5p
- hsa-miR-139-3p
- hsa-miR-141-5p
- hsa-miR-142-5p
- hsa-miR-146a-3p
- hsa-miR-148a-5p
- hsa-miR-153-5p
- hsa-miR-155-5p
- hsa-miR-16-2-3p
- hsa-miR-17-5p
- hsa-miR-186-5p
- hsa-miR-188-3p
- hsa-miR-1914-3p
- hsa-miR-195-3p
- hsa-miR-204-5p
- hsa-miR-20a-5p
- hsa-miR-20b-5p
- hsa-miR-211-5p
- hsa-miR-2113
- hsa-miR-216a-3p
- hsa-miR-22-5p
- hsa-miR-26b-5p
- hsa-miR-27a-3p
- hsa-miR-27b-3p
- hsa-miR-301a-5p
- hsa-miR-301b-5p
- hsa-miR-3133
- hsa-miR-3148
- hsa-miR-3156-3p
- hsa-miR-3184-5p
- hsa-miR-3191-5p
- hsa-miR-335-3p
- hsa-miR-335-5p
- hsa-miR-340-5p
- hsa-miR-3609
- hsa-miR-3681-3p
- hsa-miR-369-5p
- hsa-miR-379-3p
- hsa-miR-380-3p
- hsa-miR-383-3p
- hsa-miR-3915
- hsa-miR-3921
- hsa-miR-3928-3p
- hsa-miR-3973
- hsa-miR-3978
- hsa-miR-411-3p
- hsa-miR-423-5p
- hsa-miR-4251
- hsa-miR-4263
- hsa-miR-4301
- hsa-miR-4329
- hsa-miR-4434
- hsa-miR-4495
- hsa-miR-4496
- hsa-miR-4511
- hsa-miR-4516
- hsa-miR-4524a-3p
- hsa-miR-4531
- hsa-miR-4645-5p
- hsa-miR-4653-5p
- hsa-miR-4670-3p
- hsa-miR-4673
- hsa-miR-4689
- hsa-miR-4755-5p
- hsa-miR-4768-5p
- hsa-miR-4796-3p
- hsa-miR-4802-3p
- hsa-miR-4804-3p
- hsa-miR-491-3p
- hsa-miR-497-3p
- hsa-miR-5006-3p
- hsa-miR-501-3p
- hsa-miR-5010-3p
- hsa-miR-502-3p
- hsa-miR-502-5p
- hsa-miR-513b-3p
- hsa-miR-5194
- hsa-miR-519d-3p
- hsa-miR-520g-3p
- hsa-miR-520h
- hsa-miR-526b-3p
- hsa-miR-526b-5p
- hsa-miR-548ah-5p
- hsa-miR-548c-3p
- hsa-miR-5584-3p
- hsa-miR-5590-3p
- hsa-miR-568
- hsa-miR-5692a
- hsa-miR-5694
- hsa-miR-5696
- hsa-miR-5703
- hsa-miR-576-5p
- hsa-miR-579-3p
- hsa-miR-589-5p
- hsa-miR-595
- hsa-miR-6079
- hsa-miR-6124
- hsa-miR-616-3p
- hsa-miR-623
- hsa-miR-627-3p
- hsa-miR-664b-3p
- hsa-miR-6732-5p
- hsa-miR-6734-5p
- hsa-miR-6738-5p
- hsa-miR-6761-5p
- hsa-miR-6770-5p
- hsa-miR-6792-5p
- hsa-miR-6798-3p
- hsa-miR-6809-3p
- hsa-miR-6832-3p
- hsa-miR-6833-3p
- hsa-miR-6846-3p
- hsa-miR-6858-5p
- hsa-miR-6859-3p
- hsa-miR-6875-3p
- hsa-miR-7160-5p
- hsa-miR-7704
- hsa-miR-7844-5p
- hsa-miR-888-5p
- hsa-miR-93-5p
- hsa-miR-96-3p

microRNA set: MHC class II protein complex (GO:0042613)
